microRNA set: IARS
Species: Homo sapiens
Database: miEAA, miRTarBase mature

microRNAs (17):
hsa-let-7a-5p, hsa-miR-100-5p, hsa-miR-16-5p, hsa-miR-193a-5p, hsa-miR-196b-5p, hsa-miR-222-3p, hsa-miR-331-3p, hsa-miR-412-3p, hsa-miR-424-5p, hsa-miR-493-3p, hsa-miR-615-3p, hsa-miR-652-3p, hsa-miR-6740-5p, hsa-miR-6758-3p, hsa-miR-892c-5p, hsa-miR-92b-3p, hsa-miR-96-5p
